Organism: Homo sapiens
Source: Enrichr library Rare Diseases GeneRIF ARCHS4 Predictions
Set type: genes associated with a disease
Resource: https://www.ncbi.nlm.nih.gov/gene/about-generif

Genes (200):
ABCF3 ABT1 AL031664.1 ALG2 ANKRD34C AP000721.4 ARGFX ATG101 ATG5 ATP6V0B ATP6V0D1 ATP6V0E2 AURKC BIK BRDT BUB3 BYSL BZW1P2 C14orf119 C1DP2 C1DP4 C5orf63 CCDC12 CCDC85A CCNB1
CCNE1 CDK2AP2 CDK7 CFL1 CHIC2 CHRNA6 CIAO2B CIAPIN1 COMMD5 CTB-25J19.1 CTD-2054N24.1 CTXN3 CUL2 CYB561D2 CYP2G1P DHX58 DNAJA2 DPPA3 DPPA3P2 DPPA5 DPRX DUS2 DUSP12 DUXA ECE2
EFNB3 EIF2S1 EIF4A1P10 EMC7 EMC8 EOLA2 EXOSC3 EXOSC4 FAM151A FAM222B FASTKD5 FOXI3 FOXR1 FRAT2 GET3 GHITM GINS3 GIP GMNN GPATCH3 GPR26 GRPEL1 GTF2H1 HDGFL1 HNRNPCL1
HNRNPCL2 HNRNPCL4 ILF2 ITPA KHDC1L KHDC1P1 KHDC3L KLF17 KRT89P L3MBTL4 LEUTX MAD2L1BP MAP1LC3B2 MAP7D2 MB21D2 MBD3L2 MBD3L3 MED10 MRPL14 MRPL34 MRPL44 MRPL47 MRPS21P3 MRPS7 MTRNR2L3
NAA11 NIP7 NIPA2 NOL7 NOP16 NRBF2 OASL PABPN1L PARL PCMT1 PDCL3 PINX1 POC5 POP7 PPP1CA PPP2CA PRAMEF1 PRAMEF11 PRAMEF14 PRAMEF15 PRAMEF17 PRAMEF18 PRAMEF19 PRAMEF20 PRAMEF22
PRAMEF25 PRAMEF27 PRAMEF4 PRAMEF5 PRAMEF6 PRAMEF9 PRPF4 PSMA3 PSMB7 RAE1 RBM8A RHEBL1 RNASEH2C RNF113A RNF34 RNF4 RP11-217O12.1 RP11-265D19.6 RP11-310H4.6 RP11-321E2.13 RP11-352E6.2 RP11-432M8.17 RP11-486A14.1 RP11-550F7.1 RP11-554D14.4
RP11-88I21.1 RPS20P33 SAP18 SDHAF2 SIPA1L2 SKP1 SLC18A2 SLC22A14 SLC25A32 SLC2A3P2 SMG8 SNAPC2 SNRNP40 SPMIP9 SPON1 SUB1P1 SV2C SYNGR3 SYNJ1 TAF13 TAF1B TAF9 TFB2M TH TIMM22
TIMM23 TIMM8A TOMM5 TPRX1 TPST1 TRAPPC3 TRIM53AP TRIM53BP TRIM60 TRIM61 TRIM7 TSG101 TTC9C TXNDC9 UQCC4 WDR12 WNT7A YTHDF2 ZAR1 ZNF280A ZNF679 ZNF723 ZNF735 ZSCAN4 ZSCAN5B

Gene list: Dystonia 7 torsion
